Organism: Homo sapiens
Source: Enrichr library GeDiPNet 2023
Set type: genes associated with a disease
Resource: http://gedipnet.bicnirrh.res.in/

Genes (14):
HGF, CAT, CASP3, MMP2, CHRM2, MMP9, TGFB1, MME, SGK1, GRM5, LEPR, INSR, NTF3, TLR4

Gene set: Diabetic Polyneuropathy
